# PMC7281661 F6

Organism: Homo sapiens
Source: Enrichr library PFOCR Pathways 2023
Set type: genes read from a pathway figure of a published paper
Resource: https://pfocr.wikipathways.org/

Genes (9):
- SIGIRR (single Ig and TIR domain containing)
- CXCL2 (C-X-C motif chemokine ligand 2)
- IL1A (interleukin 1 alpha)
- CXCL3 (C-X-C motif chemokine ligand 3)
- TOLLIP (toll interacting protein)
- MYD88 (MYD88 innate immune signal transduction adaptor)
- TLR2 (toll like receptor 2)
- TLR4 (toll like receptor 4)
- CXCL1 (C-X-C motif chemokine ligand 1)

Study: PMC7281661
